Organism: Caenorhabditis elegans
Source: WormEnrichr library GO Cellular Component AutoRIF Predicted zscore
Set type: genes predicted for the term from their co-expression with genes already linked to it

Genes (200):
dpff-1, F26A1.1, T22B7.4, Y106G6H.14, nfya-2, attf-2, F54D10.5, suds-3, alg-2, mig-32, clsp-1, mcm-10, taf-12, mbk-2, ZC53.1, C01G5.5, cyb-1, eco-1, htz-1, F10E9.3, R05G6.4, taf-3, cpsf-4, szy-5, Y43F4B.10,
C49C3.7, ccdc-55, R144.3, zen-4, ctr-9, mcm-7, citk-1, spt-4, F10E9.5, cdl-1, Y106G6H.16, lin-35, C33F10.4, lin-37, cec-8, taf-8, cdk-4, mig-5, mxl-1, T04H1.5, top-1, tim-1, cyn-10, pcn-1, rbm-7,
cyk-4, sam-4, ctf-8, cdc-25.2, C13F10.5, crn-1, F53H1.4, eelo-1, kle-2, bed-1, sld-2, fbxc-51, Y25C1A.8, K04G7.1, lin-53, psf-3, F44F1.6, tres-1, Y75B8A.18, leo-1, mis-12, sut-6, C35E7.5, T25G3.1, C43E11.12,
cir-1, tcl-2, acin-1, spat-3, memb-1, prp-40, gfl-1, penr-1, R04F11.3, ced-9, Y108G3AL.2, kbp-2, sluh-7, snrp-27, Y39B6A.13, eaf-1, Y48G10A.2, spas-1, F44E2.7, rnp-1, jhdm-1, T18D3.1, inx-3, wdr-5.1, rfc-3,
mif-3, hpl-2, bath-42, cec-4, lsd-1, F41G3.6, efl-1, chaf-1, cmt-1, swsn-9, R07E4.5, mdt-20, ndc-80, hst-6, C47E8.4, mau-8, hlh-2, rnp-6, C52B9.8, gkow-1, Y49A10A.2, pbrm-1, aly-2, sld-5, F25H2.4,
T24G10.2, bcas-2, hsr-9, ZK1320.7, pnn-1, C50F2.2, baz-2, usp-46, wbp-4, pmlr-1, ska-1, let-418, swsn-7, F59E12.9, F54D5.5, enee-1, cebp-2, sas-6, rtfo-1, Y106G6H.6, dnj-17, ssup-72, mes-4, pig-1, pqn-59,
chd-7, mrg-1, mog-3, D1007.4, K08F9.4, bud-31, atg-5, mdt-19, swsn-4, tba-1, tag-65, hyls-1, F33H2.3, tam-1, chd-1, otub-3, dut-1, gtf-2F1, pen-2, spr-3, swsn-3, ceh-86, B0025.4, swsn-2.2, T12G3.6,
sdc-1, mys-1, otub-4, F57B10.8, ceh-38, ctf-4, rif-1.1, C01G6.3, cec-5, rpb-3, hel-1, unc-61, F31A3.5, lin-54, pabp-2, F12F6.1, T20F7.1, hmg-4, brf-1, hcp-6, F14D7.2, let-49, thk-1, flh-1, C02B10.4

Gene set: core mediator complex (GO:0070847)
